Organism: Mus musculus
Source: miEAA, NPInter mature

microRNAs (4):
- mmu-miR-130b-3p
- mmu-miR-350-3p
- mmu-miR-688
- mmu-miR-762

microRNA set: Ttpal
